microRNA set: GO0006942 regulation of striated muscle contraction
Species: Homo sapiens
Database: miEAA, miRWalk GO mature

microRNAs (8):
hsa-miR-1-3p hsa-miR-100-5p hsa-miR-106b-5p hsa-miR-10a-5p hsa-miR-122-5p hsa-miR-128-3p hsa-miR-335-5p hsa-miR-99a-5p
